IL13RA2 (Homo sapiens): relations recorded in curated interaction databases

IL13RA2 interacts with ABHD14A (IntAct/BioGRID) [PMID 28514442, 33961781]; ACAD10 (BioGRID) [PMID 33961781]; ADAR (BioGRID) [PMID 33961781]; ADCK1 (IntAct/BioGRID) [PMID 28514442, 33961781]; AHCTF1 (IntAct/BioGRID) [PMID 28514442, 33961781]; AKT1 (IntAct/BioGRID) [PMID 25640309]; ALG5 (IntAct/BioGRID) [PMID 28514442, 33961781]; ANTXR1 (IntAct/BioGRID) [PMID 28514442, 33961781]; ANTXR2 (BioGRID) [PMID 33961781]; ARV1 (IntAct/BioGRID) [PMID 28514442, 33961781]; ATP12A (IntAct/BioGRID) [PMID 28514442, 33961781]; B4GALT1 (IntAct/BioGRID) [PMID 28514442, 33961781]; B4GALT3 (IntAct/BioGRID) [PMID 28514442, 33961781]; B4GALT5 (IntAct/BioGRID) [PMID 28514442]; BAG4 (IntAct/BioGRID) [PMID 25640309]; BDH1 (IntAct/BioGRID) [PMID 28514442, 33961781]; BRMS1 (IntAct/BioGRID) [PMID 25640309]; CAND1 (IntAct/BioGRID) [PMID 28514442, 33961781]; CASP8 (IntAct/BioGRID) [PMID 25640309]; CDC7 (BioGRID) [PMID 33961781]; CHEK1 (IntAct/BioGRID) [PMID 28514442, 33961781]; CHI3L1 (IntAct) [PMID 23972995, 27629921, 28143526]; COMMD3 (IntAct/BioGRID) [PMID 28514442, 33961781]; DAG1 (IntAct/BioGRID) [PMID 28514442, 33961781]; DCP2 (BioGRID) [PMID 33961781].
IL13RA2 interacts with DNAAF5 (IntAct/BioGRID) [PMID 28514442, 33961781]; ECHDC1 (IntAct/BioGRID) [PMID 28514442, 33961781]; ECPAS (IntAct/BioGRID) [PMID 28514442, 33961781]; EGFR (BioGRID) [PMID 29203859]; ENDOD1 (IntAct/BioGRID) [PMID 28514442, 33961781]; ERBB2 (IntAct/BioGRID) [PMID 25640309]; ERF (IntAct/BioGRID) [PMID 28514442, 33961781]; ESR2 (IntAct/BioGRID) [PMID 25640309]; GATB (IntAct/BioGRID) [PMID 28514442, 33961781]; GCN1 (IntAct/BioGRID) [PMID 28514442, 33961781]; GK (IntAct/BioGRID) [PMID 28514442, 33961781]; GLT8D1 (BioGRID) [PMID 33961781]; GUF1 (IntAct/BioGRID) [PMID 28514442, 33961781]; HAUS6 (BioGRID) [PMID 33961781]; HIP1R (IntAct/BioGRID) [PMID 28514442, 33961781]; HLA-A (IntAct) [PMID 28514442]; HOXD13 (IntAct/BioGRID) [PMID 28514442, 33961781]; HSD17B11 (IntAct/BioGRID) [PMID 28514442, 33961781]; IGF1R (IntAct/BioGRID) [PMID 25640309]; IL13 (IntAct/DIP/BioGRID/HPRD) [PMID 8663118, 11003391, 11313257, 20223216, 22952195, 23972995 and 1 more]; IL4 (HPRD) [PMID 9130652]; IL4R (BioGRID) [PMID 22952195]; INTS1 (BioGRID) [PMID 33961781]; INTS12 (IntAct/BioGRID) [PMID 28514442, 33961781]; INTS7 (IntAct/BioGRID) [PMID 28514442].
IL13RA2 interacts with IPO11 (IntAct/BioGRID) [PMID 28514442, 33961781]; JAK1 (IntAct/BioGRID) [PMID 28514442, 33961781]; KIRREL1 (IntAct/BioGRID) [PMID 28514442, 33961781]; KNTC1 (IntAct/BioGRID) [PMID 28514442, 33961781]; LARP4B (IntAct/BioGRID) [PMID 28514442, 33961781]; LGALS3 (IntAct) [PMID 29427412]; LRFN1 (IntAct/BioGRID) [PMID 28514442, 33961781]; MAN1A2 (IntAct/BioGRID) [PMID 28514442, 33961781]; MAP2K7 (IntAct/BioGRID) [PMID 28514442, 33961781]; MCU (IntAct/BioGRID) [PMID 28514442, 33961781]; MELK (IntAct/BioGRID) [PMID 28514442, 33961781]; METTL15 (IntAct/BioGRID) [PMID 28514442, 33961781]; MICA (BioGRID) [PMID 33961781]; MTFR1 (IntAct/BioGRID) [PMID 28514442, 33961781]; MTNAP1 (IntAct/BioGRID) [PMID 28514442, 33961781]; MTO1 (IntAct/BioGRID) [PMID 28514442, 33961781]; MYO19 (IntAct/BioGRID) [PMID 28514442, 33961781]; NAMPT (IntAct/BioGRID) [PMID 28514442]; NEK6 (IntAct/BioGRID) [PMID 28514442, 33961781]; NEK7 (IntAct/BioGRID) [PMID 28514442]; NETO2 (BioGRID) [PMID 33961781]; NOCT (IntAct/BioGRID) [PMID 28514442, 33961781]; NOTCH2 (IntAct/BioGRID) [PMID 25640309]; NT5E (BioGRID) [PMID 33961781]; ORC5 (IntAct/BioGRID) [PMID 28514442, 33961781].
IL13RA2 interacts with PALB2 (IntAct/BioGRID) [PMID 25640309]; PALD1 (IntAct/BioGRID) [PMID 28514442, 33961781]; PAX2 (IntAct/BioGRID) [PMID 25640309]; PCDH1 (BioGRID) [PMID 33961781]; PHLDB3 (IntAct/BioGRID) [PMID 28514442, 33961781]; PIK3CA (IntAct/BioGRID) [PMID 25640309]; PLPP6 (IntAct/BioGRID) [PMID 32296183]; POP4 (IntAct/BioGRID) [PMID 28514442, 33961781]; PRKD2 (IntAct/BioGRID) [PMID 28514442, 33961781]; PRKDC (BioGRID) [PMID 33961781]; PRORP (IntAct/BioGRID) [PMID 28514442, 33961781]; PTPMT1 (IntAct/BioGRID) [PMID 28514442, 33961781]; PTPRF (IntAct/BioGRID) [PMID 28514442, 33961781]; PTPRS (IntAct/BioGRID) [PMID 28514442, 33961781]; RAB3B (IntAct/BioGRID) [PMID 28514442]; RARS2 (IntAct/BioGRID) [PMID 28514442, 33961781]; RB1CC1 (IntAct/BioGRID) [PMID 25640309]; RBM15B (IntAct/BioGRID) [PMID 28514442]; RFC4 (IntAct/BioGRID) [PMID 28514442, 33961781]; RFC5 (IntAct/BioGRID) [PMID 28514442]; RICTOR (IntAct/BioGRID) [PMID 28514442, 33961781]; RNASEL (IntAct/BioGRID) [PMID 28514442, 33961781]; RPTOR (IntAct/BioGRID) [PMID 28514442]; SAMD1 (IntAct/BioGRID) [PMID 28514442, 33961781]; SDK2 (IntAct/BioGRID) [PMID 28514442, 33961781].
IL13RA2 interacts with SEMA4C (IntAct/BioGRID) [PMID 28514442]; SENP1 (IntAct/BioGRID) [PMID 28514442, 33961781]; SGPL1 (IntAct/BioGRID) [PMID 28514442, 33961781]; SH3BP4 (IntAct/BioGRID) [PMID 28514442, 33961781]; SIK2 (IntAct/BioGRID) [PMID 28514442]; SLC25A23 (IntAct/BioGRID) [PMID 28514442, 33961781]; SLC25A25 (IntAct/BioGRID) [PMID 28514442, 33961781]; SLC25A33 (BioGRID) [PMID 33961781]; SLC25A46 (IntAct/BioGRID) [PMID 28514442]; SLC25A5 (BioGRID) [PMID 33961781]; SLX9 (IntAct/BioGRID) [PMID 28514442]; ST3GAL2 (IntAct/BioGRID) [PMID 28514442, 33961781]; STAT1 (BioGRID) [PMID 33961781]; STOML1 (IntAct/BioGRID) [PMID 28514442]; SYMPK (IntAct/BioGRID) [PMID 28514442, 33961781]; TATDN2 (BioGRID) [PMID 33961781]; TIMMDC1 (BioGRID) [PMID 33961781]; TM2D3 (IntAct/BioGRID) [PMID 28514442]; TMED4 (IntAct/BioGRID) [PMID 28514442, 33961781]; TMEM219 (IntAct) [PMID 27629921, 29427412]; TNFSF9 (IntAct/BioGRID) [PMID 28514442, 33961781]; TRAPPC5 (IntAct/BioGRID) [PMID 28514442, 33961781]; TSHZ3 (IntAct/BioGRID) [PMID 28514442, 33961781]; TTK (IntAct/BioGRID) [PMID 28514442, 33961781]; TVP23C (IntAct/BioGRID) [PMID 28514442, 33961781].
IL13RA2 interacts with UCKL1 (IntAct/BioGRID) [PMID 28514442, 33961781]; ULBP3 (IntAct/BioGRID) [PMID 28514442, 33961781]; VPS26C (IntAct/BioGRID) [PMID 28514442, 33961781]; XRCC3 (IntAct/BioGRID) [PMID 28514442, 33961781]; ZDHHC18 (IntAct/BioGRID) [PMID 28514442, 33961781]; ZNF195 (IntAct/BioGRID) [PMID 28514442, 33961781]; ZNF281 (BioGRID) [PMID 33961781]; ZNHIT6 (IntAct/BioGRID) [PMID 28514442, 33961781].